fatty acid β-oxidation IV (unsaturated, even number)
Mus musculus, MouseCyc, ConsensusPathDB

Genes (8):
Decr1, Decr2, Echs1, Eci1, Eci2, Ehhadh, Hadha, Hadhb
